HP_ENLARGEMENT_OF_PAROTID_GLAND
Homo sapiens, MSigDB 2026.2.Hs, Human Phenotype Ontology

Enlargement of parotid gland. Increased size of the parotid gland. [https://orcid.org/0000-0002-9602-2321]

Exact source: HP:0011801

Members (5):
ATP2A2, GUK1, PIK3CA, BTNL2, HLA-DRB1
